Gene set: Nontoxic nodular goiter
Species: Homo sapiens
Database: Enrichr library PheWeb 2019
Set type: genes mapped to variants associated with a trait
Resource: http://pheweb.sph.umich.edu/

Genes (25):
CYP7A1, GHITM, TOX, DMRTA1, CPOX, CCDC88B, AJAP1, GULP1, CLDND1, ADGRL2, NSMAF, FAM110B, IFI27L2, SGCG, NCKIPSD, DLGAP1, DIRC1, LITAF, SGSM1, FRG1, PCDH15, UBXN2B, ICE1, LARGE1, TENM3
